otic placode formation
Danio rerio, FishEnrichr library Phenotype GeneRIF Predicted zscore

Set type: genes predicted for the term from their co-expression with genes already linked to it

Genes (92):
fzd7a selenoh fzd7b hes3 stm ccnd1 dvl2 id1 hdac1 snai1a sae1 gfi1aa tfap2a apela dlx5a slc43a1a rbm24a hoxd4a ybx1 nop10 lfng rpl36 olig4 bmp2a lamb1a
plod1a pcsk5a nkx2.7 dld pax2a dkc1 etv4 gsc tp53 ajuba irx7 fgf3 her8a net1 ism1 ssrp1a neurog1 dpy30 ewsr1a sox21a meox1 cdx4 atoh1a sox11a dlx3b
sec31a crabp2b myf5 slc17a8 arf1 nog1 smo six1b rps19 alcamb metap2b hspb1 wls fgfr1a rbmx yap1 wnt5b efnb2b pcdh18b sfrp1a pes1 elavl1a fbl atp2b1a snu13b
vangl2 s100s otol1a tmc2a sp9 nkx6-1 rax bmp2b smarca4a cdkn1ca cyp26a1 kri1 fgf10a dla gar1 bms1 gpc4
